Kinase: FGFR1 (fibroblast growth factor receptor 1)
Organism: Homo sapiens
Source: KEA3, BioGRID 2021 library
Content: binding partners from BioGRID

Interacting proteins (224):
BAG2, FGF5, LIMA1, CTPS2, AKT1, TPCN2, CREBBP, TUBB4A, IL27RA, HULC, HSD17B10, MRPS7, CORO1B, SCN3B, SLC1A1, RIN1, RAB5A, OBSCN, RPL22, ATP5F1B, CDC37, UBC, GAB1, EVI2A, MRPS31,
PGRMC1, EGFR, ACTG1, CDH2, RASA1, TBL2, FGF2, SEC22B, FGF8, AFAP1, FGF1, ARGLU1, LGALS8, VIRMA, HSP90AB3P, PPM1B, RCN2, SND1, RAET1E, CRK, CDH11, VAV1, BOLA2, RPN1, PLCG2,
CORO1C, ZDHHC11, IL17RD, RUSF1, ZMYM2, RAB2B, RAB15, FGF17, MRPS33, PHB1, PDK1, FLRT1, FGFR2, CTNNB1, TH, EPHA4, FRS2, STAT3, ACTA1, SAXO5, CD79B, NEDD4, L1CAM, TMEM109, RTN1,
FGFR1, MRPS14, VDAC1, PTPN11, GINM1, RARA, RAB4A, NUFIP2, TSPAN3, FRS3, NCAM1, ARF4, PDGFRB, CANX, YES1, FAM8A1, LTBR, CDK9, GNB1, TUBA4A, MTCH1, SLC25A6, SOS1, POLRMT, CEACAM21,
FBXO7, SRC, P4HB, ERBB3, ITK, PARD3, RXRA, ATP5PO, H3-3A, S100B, FARSB, PTK6, GNAI1, COPA, SHE, HEXIM1, MRPS26, AIMP2, DIMT1, FCGRT, ACTB, MFHAS1, LARP7, PHGDH, DDOST,
TNK2, BAX, PPP2R1B, AGER, CDC20, CRKL, STOML2, RPL22L1, MRPS6, PIK3R1, CFL1, RPS6KA3, FGF6, HSPA2, TRMT10C, PDP1, RPS6KA1, SPATS2L, PLEC, HEPACAM2, SHC1, PFKFB3, MREG, RTN3, DLK1,
OPCML, PIK3R2, GRB14, RAB8A, TNFRSF10B, HPX, RPA1, GOLGA7B, GAD1, TGFBR2, FGF4, RARS1, SH3BP2, KLB, HSP90AA1, LRRN2, JAK2, LDLRAD4, FGF23, STX12, ANOS1, HSPA6, RAB9A, KCTD5, NECTIN1,
ITGB3, RUVBL2, TNS2, FGF10, FDPS, SHB, TMOD3, CDK1, NCK2, RAB11B, MRPS2, CDC50B, PKM, VDAC2, IL20RB, APEX1, DNAJB1, LDHA, RAB7A, PLCG1, SLA, HSP90AB1, KPNB1, ARMH4, IMMT,
FGF9, DNAJC13, NCK1, ERBB2, CDH1, TMED9, RAP1A, TGFBR3, HSPA1L, CLPTM1, TUBA1B, RAB1A, LMAN2, LITAF, MANSC1, FGF3, BNIP2, PTPN1, CD44, SRP19, HSPD1, RAB14, IFNGR1, HTR1A
